Gene set: RBD2
Organism: Saccharomyces cerevisiae
Source: YeastEnrichr library PPI Hubs BioGRID 2018
Set type: interaction partners of the named gene

Genes (55):
- SEC26 (coatomer subunit beta)
- YPT35 (Ypt35p)
- SEC21 (coatomer subunit gamma)
- EMP47 (Emp47p)
- TVP38 (Tvp38p)
- CTR2 (low-affinity Cu transporter)
- LAS17 (actin-binding protein LAS17)
- YPT1 (Rab family GTPase YPT1)
- YSC84 (Ysc84p)
- YML018C (uncharacterized protein)
- SSA2 (Hsp70 family chaperone SSA2)
- RBD2 (putative rhomboid protease RBD2)
- SNX3 (Snx3p)
- SSN3 (cyclin-dependent serine/threonine protein kinase SSN3)
- BAP2 (branched-chain amino acid permease BAP2)
- LSB3 (Lsb3p)
- SLA1 (cytoskeletal protein-binding protein SLA1)
- DOS2 (Dos2p)
- LPP1 (phosphatidate phosphatase LPP1)
- TVP15 (Tvp15p)
- GRH1 (Grh1p)
- RET2 (coatomer subunit delta)
- EPT1 (bifunctional diacylglycerol cholinephosphotransferase/ethanolaminephosphotransferase)
- AKR1 (palmitoyltransferase AKR1)
- GLO3 (ADP-ribosylation factor GTPase-activating protein)
- GTT1 (bifunctional glutathione transferase/peroxidase)
- HNM1 (Hnm1p)
- GOT1 (Got1p)
- ERG25 (methylsterol monooxygenase)
- ATG23 (Atg23p)
- SEC27 (coatomer subunit beta')
- AUR1 (inositol phosphorylceramide synthase)
- SFT2 (Sft2p)
- PKH3 (protein kinase PKH3)
- KEX1 (serine-type carboxypeptidase)
- HSL1 (protein kinase HSL1)
- ARF1 (Arf family GTPase ARF1)
- ANY1 (Any1p)
- COG3 (Golgi transport complex subunit COG3)
- YCR043C (uncharacterized protein)
- SSB1 (Hsp70 family ATPase SSB1)
- VAM7 (Vam7p)
- ATG27 (Atg27p)
- SPS1 (putative serine/threonine protein kinase SPS1)
- SFB3 (Sfb3p)
- ERV41 (Erv41p)
- BZZ1 (Bzz1p)
- CPT1 (diacylglycerol cholinephosphotransferase)
- RET3 (coatomer subunit zeta)
- TMN3 (Tmn3p)
- SLY1 (syntaxin-binding protein)
- COG4 (Golgi transport complex subunit COG4)
- ERV25 (Erv25p)
- BFR1 (Bfr1p)
- ERS1 (cystinosin-like protein ERS1)
